microRNA set: adenyl ribonucleotide binding (GO:0032559)
Species: Homo sapiens
Database: miEAA, GO Annotations indirect mature

microRNAs (4):
- hsa-miR-15b-5p
- hsa-miR-424-5p
- hsa-miR-29b-3p
- hsa-miR-26b-5p
